GO term: retinal blood vessel morphogenesis
Species: Bos taurus
Database: Gene Ontology annotations
Description: The process whose specific outcome is the progression of a blood vessel of the retina over time, from its formation to the mature structure.
Identifier: GO:0061304
Parent terms: is a blood vessel morphogenesis; is a retina vasculature morphogenesis in camera-type eye
Aspect: biological process
Evidence codes: IEA electronic annotation

Genes annotated directly (2):
- CYP1B1 (cytochrome P450 family 1 subfamily B member 1): involved in, IEA
- LRP5 (LDL receptor related protein 5): involved in, IEA
